LGALSL
Homo sapiens, miEAA, miRTarBase mature

microRNAs (13):
hsa-miR-1225-5p hsa-miR-1229-5p hsa-miR-1470 hsa-miR-181a-5p hsa-miR-26b-5p hsa-miR-3667-3p hsa-miR-4469 hsa-miR-4470 hsa-miR-4667-3p hsa-miR-503-3p hsa-miR-5088-5p hsa-miR-6734-3p hsa-miR-7106-3p
